# Adult junctional epidermolysis bullosa (disorder)

Organism: Homo sapiens
Source: DisGeNET, all sources
Class: Disease or Syndrome

Score 0.3 or more (5):
ITGB4, LAMB3, LAMA3, LAMC2, COL17A1

Score 0.1 to 0.3 (1):
- GALK1 (galactokinase 1)

UMLS: C0268374
